Organism: Mus musculus
Source: Alliance of Genome Resources curated wild-type expression
Aspect: anatomical structure

Genes expressed here (13):
- Ar (androgen receptor): (TS19, RNA in situ) PMID:26598695; (TS25, immunohistochemistry) PMID:16945680
- Bmp2 (bone morphogenetic protein 2): (TS20, RNA in situ) PMID:14602679
- Bmp7 (bone morphogenetic protein 7): (TS20, RNA in situ) PMID:14602679; (TS21, RNA in situ) PMID:23390542
- Col17a1 (collagen, type XVII, alpha 1): (TS21, RNA in situ) PMID:20510229
- Dsc3 (desmocollin 3): (TS21, RNA in situ) PMID:20510229
- Esr1 (estrogen receptor 1 (alpha)): (TS19, RNA in situ) PMID:26598695
- Fgfr2 (fibroblast growth factor receptor 2): (TS23, RNA in situ) PMID:15843416; (TS24, RNA in situ) PMID:15843416; 4 more
- Foxa1 (forkhead box A1): (TS19, RNA in situ) PMID:32645357
- Foxa2 (forkhead box A2): (TS19, RNA in situ) PMID:32645357
- Gja1 (gap junction protein, alpha 1): (TS21, RNA in situ) PMID:20510229
- Pdgfra (platelet derived growth factor receptor, alpha polypeptide): (TS22, immunohistochemistry) PMID:30323271
- Pitrm1 (pitrilysin metallepetidase 1): (TS20, RNA in situ) PMID:19877269; (TS21, RNA in situ) PMID:19877269
- Sox9 (SRY (sex determining region Y)-box 9): (TS23, immunohistochemistry) PMID:27989796

Further genes annotated to more specific terms (72):
- Sox2 (SRY (sex determining region Y)-box 2)
- Gata2 (GATA binding protein 2)
- Gata3 (GATA binding protein 3)
- Lhx4 (LIM homeobox protein 4)
- Bnipl (BCL2/adenovirus E1B 19kD interacting protein like)
- Scel (sciellin)
- Igfbp2 (insulin-like growth factor binding protein 2)
- Tspan12 (tetraspanin 12)
- Mki67 (antigen identified by monoclonal antibody Ki 67)
- Pgr (progesterone receptor)
- Usf1 (upstream transcription factor 1)
- Nfib (nuclear factor I/B)
- Col19a1 (collagen, type XIX, alpha 1)
- Tjp2 (tight junction protein 2)
- Ripk4 (receptor-interacting serine-threonine kinase 4)
- Cyp3a41a (cytochrome P450, family 3, subfamily a, polypeptide 41A)
- Kcnk1 (potassium channel, subfamily K, member 1)
- Slc14a1 (solute carrier family 14 (urea transporter), member 1)
- Dgkk (diacylglycerol kinase kappa)
- Dmd (dystrophin, muscular dystrophy)
- Cebpa (CCAAT/enhancer binding protein alpha)
- Ano9 (anoctamin 9)
- Krt5 (keratin 5)
- Ndrg2 (N-myc downstream regulated gene 2)
- Pax9 (paired box 9)
- Nr3c1 (nuclear receptor subfamily 3, group C, member 1)
- Krt19 (keratin 19)
- Sostdc1 (sclerostin domain containing 1)
- Wnt4 (WNT family member 4)
- Rtn4 (reticulon 4)
- Ttr (transthyretin)
- Elf3 (E74-like factor 3)
- Cpm (carboxypeptidase M)
- Fgf8 (fibroblast growth factor 8)
- Upk3a (uroplakin 3A)
- Pitx2 (paired-like homeodomain transcription factor 2)
- Gucy1a1 (guanylate cyclase 1, soluble, alpha 1)
- Apcdd1 (adenomatosis polyposis coli down-regulated 1)
- Meis1 (Meis homeobox 1)
- Satb1 (special AT-rich sequence binding protein 1)
- Rtn2 (reticulon 2 (Z-band associated protein))
- Atp1b1 (ATPase, Na+/K+ transporting, beta 1 polypeptide)
- Clca1 (chloride channel accessory 1)
- Wnt5a (WNT family member 5A)
- Tfap2c (transcription factor AP-2, gamma)
- Dsg2 (desmoglein 2)
- Tle4 (transducin-like enhancer of split 4)
- Smoc2 (SPARC related modular calcium binding 2)
- Krt8 (keratin 8)
- Osr1 (odd-skipped related transcription factor 1)
- Efna1 (ephrin A1)
- Six6 (sine oculis-related homeobox 6)
- Cldn7 (claudin 7)
- Cxcl14 (C-X-C motif chemokine ligand 14)
- Dbndd2 (dysbindin domain containing 2)
- Krt15 (keratin 15)
- Dlx1 (distal-less homeobox 1)
- Anxa8 (annexin A8)
- Gjb2 (gap junction protein, beta 2)
- Shh (sonic hedgehog signaling molecule)
- Sox7 (SRY (sex determining region Y)-box 7)
- Msx2 (msh homeobox 2)
- Cmklr2 (chemerin chemokine-like receptor 2)
- Tbc1d8 (TBC1 domain family, member 8)
- Ptgfr (prostaglandin F receptor)
- Mrps17 (mitochondrial ribosomal protein S17)
- Krt6a (keratin 6A)
- Leat1 (lncRNA Efnb2 associated transcript 1)
- Isl1 (ISL1 transcription factor, LIM/homeodomain)
- Wnt7a (WNT family member 7A)
- Entpd3 (ectonucleoside triphosphate diphosphohydrolase 3)
- Cldn6 (claudin 6)

Structure: urethral plate epithelium
The urethral plate epithelium (upe) (syn: urethral plate) (TS:19) is a bilaminar epithelial extension of the cloacal epithelium that grows out from the cloaca, between the ventrolateral genital swellings. Derived from cloacal endoderm. This bilayered epithelium often called the urethral plate, marked by Shh, continues to grow distally with the genital tubercle. At TS:19 is part of the genital tubercle and from TS:20 as the ontology becomes gender-specific it becomes part of the genital tubercle of male/female and from TS:21 it is also part of the phallic urethra epithelium, which is part of genital tubercle of male/female and part of the phallic urethra.
Identifier: EMAPA:31518
Parent terms: is a reproductive system epithelium; part of genital tubercle
Child terms with annotated genes: urethral plate epithelium of male (65); urethral plate epithelium of female (50); proximal urethral meatus (19)
